Organism: Homo sapiens
Source: Enrichr library Rare Diseases GeneRIF ARCHS4 Predictions
Set type: genes associated with a disease
Resource: https://www.ncbi.nlm.nih.gov/gene/about-generif

Genes (200):
ABTB1, AC018755.18, ACSL1, ADAM8, ADGRE1, ADGRE2, ADGRE5, ADGRG3, AIF1, ALOX5, AOAH, AP5B1, APBB1IP, APOBEC3A, APOBR, AQP9, ARAP1, ARHGAP25, ARHGAP27, ARHGAP30, ARHGAP45, ARHGAP9, ARRB2, ATG16L2, BCL3,
BST1, C19orf38, C5AR1, CASP4, CASP5, CCDC88B, CCR1, CD300LB, CD53, CDC42SE1, CEACAM3, CFP, CHST15, CLEC12A, CLEC4D, CLEC4E, CLEC7A, CORO1A, CPPED1, CR1, CSF2RB, CTSS, CXCR1, CXCR2, CYBB,
CYTH4, DDX60L, DOCK2, DOCK8, DOK3, DPEP2, DYSF, EFHD2, ELF4, EMILIN2, EVI2B, FCER1G, FCGR3A, FCN1, FFAR2, FGD3, FGL2, FGR, FMNL1, FPR1, FPR2, FRAT1, GBP2, GCA, GLIPR2,
GLT1D1, GMIP, GPR84, GPSM3, HCK, HCLS1, HK3, HLA-B, HLA-E, HRH2, ICAM3, IGSF6, IL10RA, IL17RA, IL1R2, IL6R, IRAK3, IRF1, ITGAM, ITGAX, JAML, LAPTM5, LCP1, LCP2, LGALS9,
LILRA1, LILRA2, LILRA5, LILRA6, LILRB1, LILRB2, LILRB3, LIPN, LITAF, LRRC25, LSP1, LYN, MEFV, MMP25, MNDA, MPEG1, MX2, MXD1, MYD88, MYO1F, NADK, NAMPT, NBEAL2, NCF1, NCF1B,
NCF1C, NCF2, NCF4, NCKAP1L, NFAM1, NINJ1, NLRC4, NOD2, OSCAR, P2RY13, PARVG, PIK3AP1, PIK3R5, PILRA, PLBD1, PLCB2, PLEKHO2, PLXNC1, PPP1R18, PRKCD, PROK2, PSTPIP1, PTAFR, PTPN6, PTPRC,
PTPRE, RASGRP4, RASSF2, RASSF5, RELT, RHOG, RIN3, RIPOR2, RNF149, RNF19B, RPS6KA1, S100A12, S100A9, SECTM1, SELL, SELPLG, SHKBP1, SIGLEC14, SIGLEC5, SIGLEC9, SIRPB1, SIRPB2, SLC11A1, SLC15A3, SLC43A2,
SMAP2, SPI1, STX11, STXBP2, TBXAS1, TCIRG1, THEMIS2, TLR1, TLR2, TLR4, TLR6, TLR8, TMEM71, TNFAIP2, TNFRSF10C, TNFRSF1B, TREM1, TYMP, VASP, VAV1, VNN2, VSIR, WAS, WIPF1, ZDHHC18

Gene set: Neonatal onset multisystem inflammatory disease (NOMID)
